dorsal organ
Drosophila melanogaster, Alliance of Genome Resources curated wild-type expression

An external compound sense organ of the antenno-maxillary complex of the larval head consisting of two sensilla, a dome shaped cuticular process, and a region surrounding the base of the dome (Campos-Ortega and Hartenstein, 1997; Komarov and Sprecher, 2022). Each dome sensillum is innervated by seven circularly arranged triplets of olfactory receptor neuron dendrites (Komarov and Sprecher, 2022). Eleven sensory neurons of other modalities innervate six sensilla of each base region (Komarov and Sprecher, 2022; Richter et al., 2024).

Identifier: FBbt:00002655
Synonyms: antennales Organ; AntSO; DO; do; larval antennal sense organ
Parent terms: is a larval antennal segment sense organ; is a olfactory sensory organ; is a gustatory sensory organ; is a external compound sense organ; is a anterior ectoderm derivative; part of larval antenno-maxillary sensory complex

Genes expressed here (12):
- Dll (Distal-less): (third instar larval stage, in situ reporter) PMID:22307614
- Eaat2 (Excitatory amino acid transporter 2): (third instar larval stage, in situ reporter) PMID:21484805
- eyg (eyegone): (embryonic stage 12, RNA in situ) PMID:18275947
- Galphaq (G protein alpha subunit q): (third instar larval stage, in situ reporter) PMID:19089787
- Gr2a (Gustatory receptor 2a): (larval stage, in situ reporter) PMID:11257221
- nompC (no mechanoreceptor potential C): (larval stage, in situ reporter) PMID:32761438
- Or74a (Odorant receptor 74a): (larval stage, in situ reporter) PMID:15882644
- ppk10 (pickpocket 10): (second instar larval stage, in situ reporter) PMID:12848938
- ppk13 (pickpocket 13): (second instar larval stage, in situ reporter) PMID:12848938
- Ret (Ret oncogene): (embryonic stage 16, RNA in situ) PMID:11158593; (embryonic stage 17, RNA in situ) PMID:11158593
- spas (spastin): (embryonic stage 17, RNA in situ) PMID:12908108; (embryonic stage 16, RNA in situ) PMID:12908108
- toe (twin of eyg): (embryonic stage 12, RNA in situ) PMID:18275947
